Organism: Homo sapiens
Source: Enrichr library Tabula Sapiens
Set type: marker genes of a cell type
Resource: https://tabula-sapiens-portal.ds.czbiohub.org/

Genes (100):
- RPS27A (ribosomal protein S27a)
- RPS19 (ribosomal protein S19)
- RPL18 (ribosomal protein L18)
- C11orf96 (chromosome 11 open reading frame 96)
- IFITM3 (interferon induced transmembrane protein 3)
- RPL29 (ribosomal protein L29)
- RPL35A (ribosomal protein L35a)
- JUN (Jun proto-oncogene, AP-1 transcription factor subunit)
- RPL3 (ribosomal protein L3)
- S100A6 (S100 calcium binding protein A6)
- RPL19 (ribosomal protein L19)
- FAU (FAU ubiquitin like and ribosomal protein S30 fusion)
- CST3 (cystatin C)
- RPL37 (ribosomal protein L37)
- RPS2 (ribosomal protein S2)
- RPL15 (ribosomal protein L15)
- DNAJB1 (DnaJ heat shock protein family (Hsp40) member B1)
- RPL9 (ribosomal protein L9)
- RPS3A (ribosomal protein S3A)
- RPL10A (ribosomal protein L10a)
- RPL12 (ribosomal protein L12)
- MT-CO1 (mitochondrially encoded cytochrome c oxidase I)
- ZFP36 (ZFP36 zinc finger CCCH-type)
- RPL36 (ribosomal protein L36)
- EIF1 (eukaryotic translation initiation factor 1)
- HSP90AA1 (heat shock protein 90 alpha family class A member 1)
- COL6A3 (collagen type VI alpha 3 chain)
- RPS25 (ribosomal protein S25)
- RPS6 (ribosomal protein S6)
- RPL6 (ribosomal protein L6)
- RPL18A (ribosomal protein L18a)
- TIMP3 (TIMP metallopeptidase inhibitor 3)
- MT-ND2 (mitochondrially encoded NADH dehydrogenase 2)
- RPS8 (ribosomal protein S8)
- TPT1 (tumor protein, translationally-controlled 1)
- FTL (ferritin light chain)
- MT-CO3 (mitochondrially encoded cytochrome c oxidase III)
- RPS11 (ribosomal protein S11)
- CEBPD (CCAAT enhancer binding protein delta)
- RPL39 (ribosomal protein L39)
- MT-CO2 (mitochondrially encoded cytochrome c oxidase II)
- RPL13A (ribosomal protein L13a)
- DCN (decorin)
- RPS23 (ribosomal protein S23)
- MGP (matrix Gla protein)
- PTMA (prothymosin alpha)
- RPS29 (ribosomal protein S29)
- RPL8 (ribosomal protein L8)
- MT1X (metallothionein 1X)
- FTH1 (ferritin heavy chain 1)
- HSPA1A (heat shock protein family A (Hsp70) member 1A)
- RPS27 (ribosomal protein S27)
- COL4A1 (collagen type IV alpha 1 chain)
- RPL11 (ribosomal protein L11)
- TMSB4X (thymosin beta 4 X-linked)
- RPL7A (ribosomal protein L7a)
- SPARCL1 (SPARC like 1)
- B2M (beta-2-microglobulin)
- RPS3 (ribosomal protein S3)
- MT2A (metallothionein 2A)
- RPS18 (ribosomal protein S18)
- RPL21 (ribosomal protein L21)
- RPL30 (ribosomal protein L30)
- RPL28 (ribosomal protein L28)
- EGR1 (early growth response 1)
- MT-ND1 (mitochondrially encoded NADH dehydrogenase 1)
- RPLP2 (ribosomal protein lateral stalk subunit P2)
- RPL32 (ribosomal protein L32)
- RPS13 (ribosomal protein S13)
- RPS28 (ribosomal protein S28)
- MT-ATP6 (mitochondrially encoded ATP synthase 6)
- RPL26 (ribosomal protein L26)
- HSP90AB1 (heat shock protein 90 alpha family class B member 1)
- MT-CYB (mitochondrially encoded cytochrome b)
- EEF1A1 (eukaryotic translation elongation factor 1 alpha 1)
- RPS21 (ribosomal protein S21)
- RPS15 (ribosomal protein S15)
- RPS14 (ribosomal protein S14)
- APOD (apolipoprotein D)
- RPL14 (ribosomal protein L14)
- HSPA1B (heat shock protein family A (Hsp70) member 1B)
- RPL34 (ribosomal protein L34)
- CCL2 (C-C motif chemokine ligand 2)
- RPL5 (ribosomal protein L5)
- RPS16 (ribosomal protein S16)
- VIM (vimentin)
- GSN (gelsolin)
- RPS9 (ribosomal protein S9)
- MT-ND4 (mitochondrially encoded NADH dehydrogenase 4)
- SOD2 (superoxide dismutase 2)
- RPS24 (ribosomal protein S24)
- RPL37A (ribosomal protein L37a)
- RPS15A (ribosomal protein S15a)
- FOS (Fos proto-oncogene, AP-1 transcription factor subunit)
- GPX3 (glutathione peroxidase 3)
- RPS4X (ribosomal protein S4 X-linked)
- RPL41 (ribosomal protein L41)
- RPLP1 (ribosomal protein lateral stalk subunit P1)
- MT-ND3 (mitochondrially encoded NADH dehydrogenase 3)
- H3-3B (H3.3 histone B)

Gene list: Muscle-mesenchymal Stem Cell
